# cell growth

Organism: Gallus gallus
Source: Gene Ontology annotations
Aspect: biological process
Evidence codes: TAS traceable author statement

The process in which a cell irreversibly increases in size over time by accretion and biosynthetic production of matter similar to that already present.

Genes annotated directly (1):
- IKZF1 (IKAROS family zinc finger 1): involved in, TAS PMID:20602434

Further genes annotated to more specific terms (45):
A0A8V0Z6U3, A0A8V0ZYL9, ALCAM, BIN3, BSG, C9orf72, COBL, CPNE1, CTDSPL2, CTNNB1, CYFIP1, CYFIP2, DCAF13, DCLK1, EDN2, EDN3, EFNA5, EXFABP, FLRT1, FLRT3, IMPACT, KMT2D, LLPH, MYO10L, NPR2,
NRN1, NRN1L, NRP2, NTRK2, PRICKLE1, RBP4, S100B, SEMA5A, SEMA5B, SHH, SLIT1, SLIT2, SLIT3, SOX9, SSNA1L, TNN, TP53TG5, TTR, ULK1, ULK2

Identifier: GO:0016049
Synonyms: cellular growth; growth of cell
Parent terms: is a cellular process; is a growth
Child terms with annotated genes: unidimensional cell growth (2); developmental cell growth (44)
